Organism: Homo sapiens
Source: Gene Ontology annotations
Aspect: molecular function
Evidence codes: IBA biological aspect of ancestor; IC inferred by curator; IDA direct assay; IEA electronic annotation; IMP mutant phenotype; ISS sequence or structural similarity; TAS traceable author statement

Genes annotated directly (14):
- CALR (calreticulin): enables, IDA PMID:11149926
- CSE1L (chromosome segregation 1 like): enables, TAS PMID:9323134; IBA
- EIF4ENIF1 (eukaryotic translation initiation factor 4E nuclear import factor 1): enables, IDA PMID:10856257
- IPO13 (importin 13): enables, IBA
- NUP214 (nucleoporin 214): enables, IDA PMID:10358091
- NUP42 (nucleoporin 42): enables, IDA PMID:10358091; IBA
- RAN (RAN, member RAS oncogene family): contributes to, IC PMID:14681208
- RANBP17 (RAN binding protein 17): enables, IEA; IBA
- TNPO3 (transportin 3): enables, IBA
- XPO1 (exportin 1): enables, IMP (has input NMD3) PMID:12724356; IMP (has input NMD3; has input large ribosomal subunit; part of ribosomal large subunit export from nucleus) PMID:12773398; IMP (has input small ribosomal subunit; part of ribosomal small subunit export from nucleus) PMID:12773398; IDA (has input DESI1) PMID:29666234; 4 more
- XPO4 (exportin 4): enables, IDA (has input EIF5A; part of protein export from nucleus) PMID:10944119; IDA (has input PKM; part of protein export from nucleus) PMID:26787900; IEA; IBA
- XPO5 (exportin 5): enables, IMP PMID:14681208; IEA; IBA
- XPO6 (exportin 6): enables, IDA PMID:14592989; IEA
- XPO7 (exportin 7): enables, IDA PMID:11024021; IEA; IBA

GO term: nuclear export signal receptor activity
Combining with a nuclear export signal (NES) on a cargo to be transported, to mediate transport of a the cargo through the nuclear pore, from the nuclear lumen to the cytoplasm. The cargo can be either a RNA or a protein.
Identifier: GO:0005049
Synonyms: NES receptor
Parent terms: is a nucleocytoplasmic carrier activity
